Gene list: regulation of dorsal/ventral axon guidance (GO:1905815)
Species: Caenorhabditis elegans
Database: WormEnrichr library Coexpression Predicted GO Biological Process 2018
Set type: genes predicted for the term from their co-expression with genes already linked to it

Genes (200):
alg-1, lin-59, egl-19, ceh-44, mab-20, R09E10.5, cls-3, egl-2, unc-79, tbc-11, hst-3.2, unc-13, sor-1, sax-2, src-1, B0198.3, vab-1, dep-1, cdh-3, sup-37, rbc-1, unc-83, gap-2, par-1, pop-1,
tln-1, Y67D8C.9, ddr-1, let-765, exc-7, set-16, abl-1, dig-1, epg-7, dlg-1, coh-1, unc-33, mrck-1, mig-6, syg-2, grdn-1, jnk-1, cdh-4, vab-10, slo-1, lrk-1, cst-2, cwn-2, dys-1, epi-1,
sma-1, jph-1, klc-2, apa-2, syd-1, rhgf-2, unc-68, myrf-2, unc-44, lam-1, rrc-1, bug-1, soap-1, ceh-48, unc-31, unc-104, rpm-1, lam-2, dpy-17, mig-15, daf-19, smp-1, jmjd-3.1, unc-36, pezo-1,
ten-1, unc-73, nab-1, sel-2, cnt-2, zfp-1, unc-26, unc-80, egl-46, tub-2, mig-10, tol-1, syg-1, egl-10, daf-3, sdn-1, daf-8, pat-2, afd-1, twk-11, sax-7, unc-119, che-3, che-12, ptrn-1,
sma-9, ptp-3, unc-10, sec-16A.2, elf-1, spc-1, hbl-1, col-121, acy-1, ebax-1, cfi-1, pqn-80, lin-12, ccep-290, plc-1, ced-11, unc-2, hlb-1, cbp-1, twk-39, let-526, hmr-1, nsy-1, unc-70, sad-1,
atg-2, F14B4.1, kpc-1, pry-1, mrp-6, unc-53, ldb-1, lgl-1, aat-3, bicd-1, crb-1, mapk-15, pde-5, osm-1, dgk-1, madd-2, egl-27, vab-3, ttx-1, lrch-1, unc-16, plx-1, gck-4, F47G4.4, shn-1,
lin-17, che-2, vps-50, jac-1, gbb-1, zoo-1, unc-112, atgp-1, fmi-1, atf-2, stn-1, hmp-1, magi-1, mel-11, slt-1, apl-1, cwn-1, ajm-1, elks-1, ceh-20, dpy-22, syd-2, egl-30, clec-78, unc-41,
lin-10, pac-1, hgap-2, zfh-2, sdc-3, frm-3, pkn-1, ceh-6, unc-5, ssl-1, pat-3, chd-3, zag-1, uggt-1, cam-1, aex-3, toca-1, lad-2, lrp-2, sax-3, plx-2, efn-4, dre-1, uig-1, dpy-27
